Set: H3K27ac embryonic fibroblast mm9
Species: Mus musculus
Database: Enrichr library ENCODE Histone Modifications 2015
Set type: genes marked by a histone modification in a cell type, from ChIP-seq
Resource: http://genome.ucsc.edu/ENCODE/downloads.html

Genes (2000):
0610030E20Rik, 0610039K10Rik, 0610040B10Rik, 1110004F10Rik, 1110038B12Rik, 1110038F14Rik, 1110059E24Rik, 1700056E22Rik, 1700064M15Rik, 1700065D16Rik, 1700065J11Rik, 1700065J18Rik, 1700120C14Rik, 1810009A15Rik, 1810012K16Rik, 1810021B22Rik, 1810030O07Rik, 1810044D09Rik, 2210016L21Rik, 2310001K24Rik, 2310008N11Rik, 2310010J17Rik, 2310011J03Rik, 2310015A10Rik, 2310057M21Rik,
2310061I04Rik, 2410004B18Rik, 2410006H16Rik, 2500004C02Rik, 2610008E11Rik, 2610035D17Rik, 2610306M01Rik, 2810021J22Rik, 2810025M15Rik, 2900005J15Rik, 2900060B14Rik, 3010001F23Rik, 3110040N11Rik, 3110070M22Rik, 4732416N19Rik, 4732491K20Rik, 4833412C05Rik, 4833439L19Rik, 4921536K21Rik, 4930404I05Rik, 4930429F24Rik, 4930449E01Rik, 4930455D15Rik, 4930465K10Rik, 4930502E09Rik,
4930509E16Rik, 4930522O17Rik, 4930539J05Rik, 4930555B11Rik, 4930570G19Rik, 4930590J08Rik, 4931440J10Rik, 4932441J04Rik, 4933405D12Rik, 4933412E12Rik, 5730455P16Rik, 5730522E02Rik, 5830432E09Rik, 6430562O15Rik, 9230116N13Rik, 9330151L19Rik, 9430038I01Rik, A230056P14Rik, A330041J22Rik, A730008H23Rik, A930007I19Rik, A930024E05Rik, AA414768, AA474331, AA543186,
Aars2, Aasdhppt, Aatf, Abcb10, Abcb1b, Abcd3, Abcf1, Abhd16a, Abhd17c, Abl2, Abraxas1, Abraxas2, Acaa2, Acap3, Acbd6, Accs, Aco1, Acot13, Acot2, Actr1a, Actr1b, Actr5, Acvr1, Acy1, Acyp2,
Adat3, Adck1, Adh7, Afg3l2, Agbl3, Agfg1, Agpat2, Agpat5, Ahcyl1, AI314180, Aifm1, Aimp1, Ajuba, Akr1a1, Akr7a5, Aldh16a1, Aldh2, Aldh3a2, Aldh3b1, Aldh4a1, Aldh9a1, Alg12, Alg14, Alg2, Alg8,
Alg9, Alkal1, Alkbh1, Alkbh8, Als2, Ammecr1, Anapc15, Anapc7, Ank, Ankef1, Ankhd1, Ankle2, Ankrd26, Ankrd27, Ankrd28, Ankrd54, Antxr2, Anxa11, Aoc3, Ap1g1, Ap1g2, Ap1m1, Ap3m1, Ap4e1, Ap5b1,
Apc, Apip, Apol6, Appbp2, Araf, Arcn1, Arf2, Arf3, Arfgef1, Por, Arhgap28, Arhgap31, Arhgap35, Arid4b, Arl6, Arl6ip4, Armc10, Armc6, Armc8, Armh3, Arpc4, Asns, Aspn, Atad1, Atf6,
Atf7, Atf7ip, Atg12, Atg2b, Atg4b, Atg4c, Atg7, Atm, Atoh8, Atp13a1, Atp5f1e, Atp5mj, Atp5pf, Atp6v0c, Atp6v1e1, Atp6v1h, Atpsckmt, Atxn10, Atxn7l2, Atxn7l3b, AU019823, AU021063, AU040320, Avl9, AW549877,
AW551984, Axin1, AY074887, Azi2, B130024G19Rik, B130034C11Rik, B3glct, B430319G15Rik, B4galt1, B4galt3, B930059L03Rik, Banf1, Baz2b, Bbs2, BC003331, BC005561, BC017643, BC020402, BC023829, BC026590, BC027231, BC028528, BC030307, BC031181, BC031361,
BC037704, BC051226, BC056474, BC096441, Bcar3, Bcat2, Bccip, Bckdha, Bckdk, Bcl2, Bco2, Bdp1, Bet1, Bhlhe41, Bicc1, Bid, Bkgd, Bloc1s3, Blzf1, Bmi1, Bola1, Borcs7, Brd7, Brd9, Brf1,
Brf2, Brk1, Brpf1, Brpf3, Brwd1, Bscl2, Btbd10, Btbd2, Btbd8, Btbd9, Btd, Bub3, Bud13, C1d, C1rl, C230024C17Rik, C2cd5, C330013E15Rik, C330018D20Rik, C3ar1, C87436, Ca13, Cab39l, Cabyr, Cacna1g,
Cacnb3, Cactin, Cage1, Calhm2, Camk2n2, Camsap2, Capn10, Capns1, Caprin1, Carns1, Cars1, Caskin2, Casp8ap2, Castor2, Cav2, Cbll1, Cbr4, Cbx1, Cbx8, Ccdc117, Ccdc125, Ccdc127, Ccdc138, Ccdc166, Ccdc174,
Ccdc18, Ccdc28a, Ccdc51, Ccdc68, Ccdc71, Ccdc88a, Ccdc97, Ccnj, Ccnt1, Cct2, Cd109, Cd1d1, Cd38, Cd53, Cd9, Cdadc1, Cdan1, Cdc16, Cdc23, Cdc25a, Cdc37, Cdc37l1, Cdc6, Cdc7, Cdk17,
Cdk20, Cdk5rap1, Cdkal1, Cdkn1b, Cela1, Cenpi, Cenpk, Cenpm, Cenpo, Cenps, Cenpt, Cep15, Cep162, Cep20, Cep41, Cep57l1, Cep72, Cep76, Cep83os, Cep85l, Cetn3, Cfap300, Cfap96, Cfh, Cgas,
Cggbp1, Cgrrf1, Chchd3, Chchd4, Chd6, Chmp5, Chrac1, Churc1, Cipc, Cisd1, Cisd2, Cklf, Clasp1, Cldn34c1, Clec14a, Clec2d, Clhc1, Clk4, Clock, Cltb, Cmc2, Cmklr2, Cmss1, Cnbd2, Cnnm2,
Cnot11, Cnot3, Cnot9, Cnpy2, Cnpy3, Cnst, Cntrl, Cog3, Coil, Col10a1, Colec12, Commd1, Commd10, Commd2, Commd6, Commd7, Cope, Copg1, Copg2, Cops2, Copz1, Coq4, Coq7, Cox16, Cp,
Cpa6, Cpne1, Cpped1, Cpsf2, Cr1l, Crcp, Creld1, Crim1, Crk, Crnde, Crot, Crtc3, Csdc2, Cse1l, Csrnp2, Cstf2, Ctbp1, Ctdsp2, Ctnnal1, Ctr9, Ctu1, Cul2, Cul3, Cul4a, Cwc22,
Cwc27, Cwf19l1, Cxcl1, Cxcr6, Cyb561d1, Cyb561d2, Cyb5b, Cyc1, Cyfip1, Cyp20a1, Cyp2j9, Cyp4f13, Cyp51, Czib, D17H6S53E, Dapk3, Dapp1, Daw1, Dbr1, Dcaf17, Dcp2, Dcph1, Dcps, Dctn1, Dctn4,
Dctn6, Dcun1d2, Ddx1, Ddx23, Ddx31, Decr1, Dedd, Degs1, Dek, Dele1, Dennd10, Dennd4a, Denr, Dera, Dexi, Dgcr8, Dglucy, Dhcr7, Dhfr, Dhodh, Dhx30, Dhx38, Dhx58, Dis3, Dlat,
Dlg1, Dnaaf10, Dnaaf8, Dnaaf9, Dnah1, Dnajb14, Dnajb4, Dnajb6, Dnajc1, Dnajc10, Dnajc17, Dnajc27, Dnajc4, Dock1, Dph1, Dph6, Dpm1, Dpp8, Drg2, Dtd2, Dtx4, Dus3l, Dusp11, Dusp3, Dusp4,
Dvl2, Dym, Dync1li2, E030003E18Rik, E130304I02Rik, E2f6, Eaf2, Ears2, Ebag9, Ebf2, Echdc1, Ecm1, Ecrg4, Edc3, Edc4, Edem3, Eed, Eef1akmt2, Eef1b2, Eef1d, Eefsec, Eftud2, Ehd2, Eid2, Eif2b2,
Eif2b5, Eif2s1, Eif3e, Eif3f, Eif4enif1, Eif4h, Eif5a, Elf4, Eloc, Elp1, Elp6, Emc1, Emd, En1, Endov, Epha7, Epm2a, Epn1, Erap1, Ercc6, Ercc8, Ergic2, Eri3, Errfi1, Esco1,
Esr1, Ess2, Exo1, Exoc1, Exog, Exosc10, Exosc2, Exosc6, Exosc8, F2r, F8a, Faap100, Fads2, Fahd1, Fam133b, Fam174c, Fam219b, Fam227a, Fam228b, Fam3a, Fam3c, Fam53b, Fam72a, Fam98b, Fan1,
Fance, Fancf, Far1, Farsb, Fas, Fbh1, Fbn2, Fbxl12os, Fbxl15, Fbxl3, Fbxl4, Fbxo17, Fbxo7, Fbxo8, Fbxw10, Fbxw11, Fcrlb, Fdx2, Fdxacb1, Fen1, Ferry3, Fhl1, Fhl4, Fibin, Fibp,
Fig4, Fip1l1, Fis1, Fitm2, Fjx1, Fkbp14, Fkbp3, Fkbpl, Flad1, Flcn, Fmr1os, Fnbp1l, Fntb, Foxred1, Fra10ac1, Frg1, Fsaf1, Fsbp, Ftx, Fuom, FUT10, Fv1, Fxn, Fxr2, Fyb1,
Fzr1, G630025P09Rik, G6pdx, Gabarap, Gabpb1, Gak, Galc, Galk1, Galnt10, Galnt11, Galnt18, Ganab, Gar1, Gas2, Gatc, Gba1, Gba2, Gbe1, Gbf1, Gdap2, Gde1, Gdi1, Gdpd5, Gemin7, Gga2,
Ggnbp1, Ggnbp2, Ggps1, Ghdc, Gins1, Glcci1, Glg1, Glt8d1, Gm10445, Gm10532, Gm12359, Gm13293, Gm13446, Gm14634, Gm15133, Gm15772, Gm16062, Gm16325, Gm16386, Gm16675, Gm16998, Gm17769, Gm20758, Gm2518, Gm3230,
Gm4285, Gm5464, Gm5535, Gm5833, Gm973, Gmeb2, Gmps, Gnai3, Gnb2, Gne, Gng11, Gng2, Gnptab, Golga3, Golim4, Gosr1, Gosr2, Got2, Gpatch2, Gpc1, Gpc6, Gpr153, Gps2, Gpx8, Gramd2b,
Grina, Gripap1, Gsk3b, Gspt1, Gstcd, Gsto2, Gstp1, Gstt3, Gtf2a1, Gtf2b, Gtf2f1, Gtf2f2, Gtf2h2, Gtf2h5, Gtf3c1, Gtf3c2, Gtf3c5, Gtpbp10, Gtpbp3, Gtpbp4, Gsr, H2-T24, H2ac25, H2ac8, H2az2,
H2bc14, H3c7, Hadha, Haghl, Harbi1, Havcr2, Hccs, Hdac10, Hddc3, Hdhd2, Hdlbp, Hectd1, Hexa, Hgh1, Hilpda, Hint1, Hint2, Hint3, Hip1, Hira, Hmg20a, Hnrnpdl, Hnrnph2, Hnrnpk, Hoxa11,
Hoxa3, Hoxd13, Hps3, Hps5, Hsbp1, Hsd17b10, Hsd17b11, Hsd17b8, Hsd3b7, Hsf1, Hus1, Iba57, Ice2, Id4, Idh3a, Idh3g, Idi1, Idua, Ier3ip1, Ifi205, Ifi30, Ifi44l, Ifih1, Ift70a1, Ift70b,
Igf1r, Igfbp7, Ikzf5, Il10rb, Il6ra, Il7, Ilf2, Impa1, Inafm1, Inava, Ing3, Ino80b, Ino80c, Ints9, Ipo13, Ipo5, Ipo7, Irak1bp1, Irak4, Irf2bp1, Irgm1, Itfg1, Itfg2, Itih2, Itm2b,
Itsn1, Itsn2, Iws1, Jmjd4, Jpt1, Jpt2, Jrk, Kansl2, Kansl3, Kat5, Kat6a, Katnal2, Kbtbd7, Kcne4, Kdm1a, Kdm2a, Kdm5c, Khsrp, Kidins220, Kif22, Kif2a, Kif5b, Kifc1, Klf13, Klhdc1,
Klhl17, Kmt2c, Knl1, Kpna1, Kpna3, Kpna4, Kptn, Krcc1, Ksr1, Kyat1, L3hypdh, Larp4b, Lars2, Lca5, Ldaf1, Dld, Ldlrad3, Lemd3, Leng1, Leng8, Letm1, Letm2, Lgals2, Lgals9, Lhx8,
Lig3, Lman1, Lman2l, Lmbrd1, Lmo7, Lpcat1, Lrig2, Lrp12, Lrpprc, Lrr1, Lrrc14, Lrrc27, Lrrc8c, Lrrfip1, Lrrk2, Lrrn3, Lsg1, Lsm12, Lsm2, Lum, Ly96, Lynx1, Lypla1, Lyrm2, Lysmd2,
Lyst, Mad2l1, Mad2l2, Maff, Mageb3, Magoh, Maip1, Malsu1, Man2c1, Map3k2, Map3k7, Mapk1, Mapk1ip1, Mapk1ip1l, Mapk8, Mapkbp1, Mapre2, Mark2, Masp1, Matcap1, Mau2, Mbd1, Pcm1, Mblac1, Mboat7, Mcm3ap,
Mcmbp, Mcrs1, Mcts2, Mdh2, Mdm4, Meaf6, Med1, Med11, Med16, Med17, Med18, Med21, Med28, Megf8, Mepce, Metap1, Metrnl, Mettl1, Mettl15, Mettl16, Mettl18, Mettl3, Mettl4, Mettl6, Mex3b,
Mfap3l, Mff, Mfhas1, Mgat5, Mib1, Mien1, Mier1, Minpp1, Mir100hg, Mir152, Mir1893, Mir1905, Mir199a-1, Mir199a-2, Mir3075, Mir3092, Mir344c, Mir34b, Mir483, Mir484, Mir503hg, Mir5122, Mir5132, Mir5133, Mir675,
Mir707, Mir762, Mir763, Mir99ahg, Mirlet7i, Mkks, Mkln1, Mks1, Mlh3, Mlkl, Mlst8, Mmadhc, Mmgt1, Mmp19, Mnat1, Mob1a, Mob2, Mocs3, Mon1b, Morc2a, Mospd3, Mpzl3, Mr1, Mras, Mre11a,
Mrgpre, Mrgprf, Mrpl10, Mrpl11, Mrpl2, Mrpl20, Mrpl27, Mrpl3, Mrpl33, Mrpl42, Mrpl46, Mrpl48, Mrpl50, Mrpl54, Mrpl58, Mrps11, Mrps25, Mrps34, Mrps5, Mrps7, Mrrf, Mrs2, Mrtfb, Msl2, Mta2,
Mtbp, Mtfr2, Mtln, Mtmr9, Mto1, Mtpap, Mtr, Mtrex, Mtrf1, Mul1, Mvb12a, Myg1, Nmi, Myo5a, Myo9a, Naa16, Naa38, Naaa, Naca, Naga, Nans, Napa, Napg, Naprt, Nat8f1,
Naxe, Nbea, Ncapg, Ncbp1, Ncbp3, Nck1, Nckap1, Nckap5, Ncoa5, Ncs1, Ndc1, Ndfip1, Drg1, Ndst2, Ndufa7, Ndufaf3, Ndufb10, Ndufb11, Ndufb2, Ndufb3, Ndufb5, Ndufb7, Ndufb8, Ndufs1, Nedd8,
Negr1, Nek8, Nek9, Nelfa, Nemf, Nenf, Neurl1a, Neurl2, Nexn, Nfkbiz, Nfxl1, Nhej1, Nin, Ninj1, Nipa1, Nipal4, Nkain3, Nkiras2, Nmd3, Nme6, Nmnat2, Nmnat3, Nmt1, Nmt2, Noazfp,
Noc4l, Nol12, Nol7, Nol8, Nop53, Nop58, Nostrin, Nox4, Npat, Npc1, Nphp4, Nprl3, Nr1h2, Nr4a1, Nsun2, Nsun3, Nsun6, Nsun7, Nt5m, Ntaq1, Nubp1, Nudcd1, Nudcd2, Nudcd3, Nudt1,
Nudt16, Nudt8, Nufip1, Nup107, Nup205, Nup214, Nup50, Nup85, Nup88, Nup98, Nutf2, Nutf2-ps1, Oacyl, Oat, Obi1, Ocel1, Ocrl, Odf2l, Ofd1, Oga, Ogdh, Ogfrl1, Ogg1, Olfml1, Opa3,
Ophn1, Or10d3, Orc5, Orc6, Osbp, Oser1, Otub1, Otud4, Otud5, Ovca2, Oxa1l, Oxld1, Pabir2, Pacrgl, Pacsin2, Pak1ip1, Pak3, Pakap, Pank4, Panx1, Papola, Papolg, Paqr8, Parp1, Parp10,
Parp11, Parp2, Pawr, Paxbp1, Pbdc1, Pbk, Pbld2, Pccb, Pcdhga10, Pcdhga7, Pcdhgb8, Pcgf1, Pcmt1, Pcsk7, Pcyt2, Pdcd10, Pdcd7, Pdcl3, Pde12, Pde8a, Pdha1, Pdia6, Pdik1l, Pdk3, Pdp2,
Pdss1, Pdxk-ps, Pdxp, Peg13, Per3, Pes1, Pex10, Pex26, Pex6, Pfdn1, Pfdn5, Pfdn6, Pgap3, Pgghg, Pggt1b, Pgls, Pgm1, Phactr4, Phc1, Phf1, Phf13, Phf21a, Phf6, Phf7, Phka2,
Phlpp1, Phlpp2, Phospho2, Phpt1, Phtf1, Pi4kb, Pick1, Pidd1, Pierce1, Pigo, Pigq, Pih1d1, Pih1d2, Pik3r3, Pim3, Pisd-ps2, Pitx2, Pja2, Plaa, Platr22, Plaur, Plekha1, Plscr3, Plxna3, Pmpcb,
Pms1, Pnpla2, Pnpt1, Pnrc2, Pofut2, Pold1, Poldip2, Poldip3, Pole4, Polg2, Poll, Polr1a, Polr1h, Polr2e, Polr2h, Polr2i, Polr2k, Polr3b, Polr3c, Polr3d, Polr3f, Pomt2, Pon3, Pop5, Pop7,
Pou2f1, Ppie, Ppig, Ppil1, Ppme1, Ppp1ca, Ppp1r35, Ppp1r37, Ppp2r1a, Ppp2r3a, Ppp2r3c, Ppp4c, Pptc7, Pramel12, Prcc, Prdm15, Prdm16, Prdm4, Prdx1, Prelid3b, Prelp, Prickle3, Prkar1a, Pkd2, Prl6a1,
Prnp, Prpf18, Prpf38b, Prps2, Prpsap1, Prr14, Prr14l, Prr7, Prrc1, Pskh1, Psma4, Psmb1, Psmb3, Psmc5, Psmc6, Psmd1, Psmd10, Psmd12, Psmd4, Psmd6, Psmg2, Psmg3, Psmg4, Pspc1, Psph,
Pstk, Pstpip1, Ptcd2, Ptchd4, Tep1, Ptger1, Ptgs2os, Ptpn11, Ptpn21, Ptpn3, Ptpra, Lars1, Ptprg, Ptrh2, Ptrhd1, Pts, Pttg1ip, Pura, Pus3, Pwp1, Pycr1, Pyroxd1, Pyroxd2, Qng1, Qpctl,
Qrich1, Qrsl1, Qtrt1, R3hcc1l, R3hdm4, RAB1, Rab10os, Rab11fip2, Rab18, Rab1b, Rab29, Rab31, Rab34, Rab4a, Rab4b, Rab5c, Rabep2, Rabif, Rabl3, Rac1, Rad23a, Rad52, Rad9a, Ralgapa1, Ralgapb,
Raly, Ranbp9, Rap2c, Rarb, Rasal2, Raver1, Rb1cc1, Rbak, Rbck1, Rbm10, Rbm12, Rbm15b, Rbm17, Rbm19, Rbm22, Rbm26, Rbm3os, Rbm4b, Rbm8a, Rbms2, Rbsn, Rcbtb1, Rccd1, Rce1, Rdh13,
Pan2, Rer1, Retsat, Rev1, Rexo1, Rexo4, Rfc3, Rflnb, Rfng, Rftn2, Rgp1, Rgs19, Rgs2, Rheb, Rhobtb2, Rigi, Rilpl1, Rin2, Rint1, Riok1, Ripk2, Rlig1, Rmi1, Rmnd5b, Rnaseh2b,
Rnaseh2c, Rnf111, Rnf138, Rnf141, Rnf149, Rnf19b, Rnf216, Rnf25, Rnf34, Rngtt, Rnh1, Rnps1, Rom1, Rora, Rpain, Rpl21, Rpl22, Rpl22l1, Rpl34, Rpl34-ps1, Rpl35a, Rpl39l, Rpl8, Rpn2, Rpp14,
Rprd2, Rps10, Rps14, Rps15a, Rps17, Rps20, Rps23, Rps26, Rps27, Rps27a, Rps27l, Rps27rt, Rps6ka5, Rps9, Rptor, Rpusd1, Rrad, Rreb1, Rrp1, Rrp1b, Rrp36, Rsad1, Rsbn1, Rsl1, Rsl1d1,
Rslcan18, Rspo2, Rtcb, Rtel1, Rttn, Rubcn, Runx2, Rwdd2b, Rwdd3, Rwdd4a, Rxylt1, S100a6, S100pbp, Saal1, Sae1, Sash1, Sbds, Sbno1, Scaf8, Scai, Scamp2, Scamp4, Scarna2, Scpep1, Scrib,
Scrn2, Sdad1, Sdf2, Sdhaf3, Sdhaf4, Sdr39u1, Sec11a, Sec13, Sec61g, Selenoo, Selenop, Selenow, Sem1, Sema6d, Senp1, Senp8, Sephs2, Serbp1, Serpinb9, Sertad3, Setmar, Wbp4, Sf3b6, Sfpq, Sfswap,
Sfxn5, Sgcd, Sgf29, Sh3bp4, Sh3pxd2a, Shisa5, Siah2, Sik1, Sike1, Sirpa, Sirt6, Six1, Skic8, Slc15a4, Rfc1, Slc22a15, Slc25a14, Slc25a17, Slc25a3, Slc25a46, Slc25a51, Slc25a53, Slc26a11, Slc29a3, Slc30a5,
Slc31a2, Slc33a2, Slc35b2, Slc35b3, Slc35e2, Slc37a2, Slc37a4, Slc41a2, Slc41a3, Slc43a3, Slc4a1ap, Slc52a2, Slc60a2-ps2, Slc7a11, Slc7a2, Slc9a1, Slc9a5, Slc9d1, Slco2a1, Slfn8, Slfn9, Sltm, Slx4ip, Smarcad1, Smarcd1,
Smc2os, Smdt1, Smg6, Smim13, Smim30, Smim7, Smpd2, Snap47, Snapin, Snhg10, Snhg20, Snip1, Snora2b, Snora78, Snord104, Snord16a, Snord49b, Snord55, Snrnp27, Snrnp48, Snrnp70, Snrpa1, Snrpb, Snrpb2, Snrpe,
Snu13, Snw1, Snx15, Snx16, Snx17, Snx19, Snx2, Soat2, Acat2, Socs4, Sox13, Sp4, Spata17, Spata2, Spata4, Spcs2, Spdl1, Specc1, Spin1, Spin4, Spmap1, Spmip11, Spns1, Sppl2a, Spr, Spry2,
Spry4, Spta1, Sptlc2, Sqle, Srfbp1, Srgap1, Srgap3, Srr, Srrm2, Srsf7, Srxn1, Ss18, Ssh1, Ssh2, Ssr2, St3gal6, St7, Stard4, Stard6, Stat2, Stat5b, Steap1, Steap2, Steep1, Stk35os1,
Stk4, Stoml2, Ston1, Stox2, Stpg2, Strn, Stt3a, Stub1, Stx5a, Stxbp5, Sucla2, Suclg1, Suds3, Sugp1, Sugp2, Sumo3, Supt6, Supt7l, Surf1, Surf2, Svil, Syf2, Synj1, Sys1, Syt17,
Tab1, Tacc3, Taco1, Tada2a, Taf5l, Taf8, Taf9, Taok1, Tap1, Tbc1d1, Tbc1d20, Tbc1d25, Tbc1d4, Tbca, Tbcb, Tbce, Tbl1x, Tbl3, Tcaim, Tcf25, Tcp1, Tdp2, Tead4, Telo2, Tent2,
Polk, Tent4b, Terc, Tex10, Tex2, Tfam, Tfpt, Tgfbrap1, Tgoln1, Thada, Thap3, Thap7, Thoc2, Thtpa, Thumpd2, Tial1, Ticam1, Tigd2, Timm22, Tinf2, Tipin, Tle6, Tlr3, Tlr4, Tm9sf4,
Tmbim1, Tmed10, Tmed8, Tmem106a, Tmem119, Tmem126a, Tmem126b, Tmem127, Tmem131l, Tmem140, Tmem14a, Tmem161a, Tmem161b, Tmem168, Tmem170b, Tmem198b, Tmem209, Tmem234, Tmem258, Tmem260, Tmem40, Tmem43, Tmem50a, Tmem64, Tmem68,
Tmem70, Tmem87b, Tmub2, Tmx2, Tnfsf12, Tnfsf13, Tnk2, Tnpo3, Tnrc6a, Tnrc6c, Toe1, Tom1, Tomm34, Top2b, Topors, Tor1b, Tpcn1, Tpd52l2, Tpgs2, Tpp1, Tpr, Tprkb, Trappc4, Trdmt1, Trim24,
Trim26, Trim27, Trim28, Trim44, Trim56, Trio, Trip13, Trit1, Trmt10c, Trp53i13, Trp53inp2, Tsacc, Tsc1, Tsfm, Tsg101, Tspan14, Tspan31, Tspyl3, Ttc1, Ttc16, Ttc32, Ttc33, Ttc39c, Ttc8, Ttll4,
Tuba1a, Tubd1, Tut4, Tvp23a, Txlna, Txn2, Txndc15, Tyw5, Tzmp1, Uap1l1, Uba2, Uba6, Uba7, Ubap2, Ubash3b, Ube2a, Ube2d-ps, Ube2d3, Ube2e3, Ube2l3, Ube2m, Ube2n, Ube2r2, Ube3b, Ube3c,
Ubiad1, Ubqln2, Ubr4, Ubxn6, Ubxn8, Uchl3, Ufm1, Ufsp1, Ulk2, Unk, Upf3a, Uqcc1, Uqcrfs1, Urgcp, Uros, Usp1, Usp10, Usp25, Usp31, Utp11, Utrn, Uxs1, Uxt, Vac14, Vav2,
Vcf2, Vcpip1, Vegfc, Vezt, Vgll4, Vma22, Vnn1, Vopp1, Vps25, Vps28, Vps36, Vps37c, Vps41, Vps4a, Vps52, Vps53, Vps72, Vrk2, Vrk3, Vta1, Vti1a, Vti1b, Vwa8, Wac, Wapl,
Wbp2, Wdfy3, Wdr19, Wdr38, Wdr41, Wdr45, Wdr55, Wdr6, Wdr83, Wdr91, Wdsub1, Wdtc1, Whamm, Whr1, Wiz, Wnk1, Xpa, Xpo1, Xrcc5, Ybey, Yeats4, Yif1a, Yju2, Ypel5, Ythdc1,
Ythdc2, Ywhaq, Zbed3, Zbed5-ps, Zbtb14, Zbtb21, Zbtb22, Zbtb3, Zbtb33, Zbtb40, Zbtb45, Zbtb48, Zbtb8a, Zbtb9, Zc3h12c, Zc3h13, Zc3h15, Zc3h8, Zc3hav1l, Zc3hc1, Zcchc10, Zcchc17, Zdhhc1, Zdhhc7, Zfat,
Zfp110, Zfp113, Zfp12, Zfp13, Zfp133-ps, Zfp157, Zfp229, Zfp26, Pex1, Zfp266, Zfp267, Zfp317, Zfp318, Zfp319, Zfp322a, Zfp329, Zfp334, Zfp335, Zfp346, Zfp354a, Zfp389, Zfp40, Zfp407, Zfp408, Zfp410,
Zfp414, Zfp426, Zfp445, Zfp446, Zfp451, Zfp454, Zfp455, Zfp473, Zfp51, Zfp518a, Zfp518b, Zfp523, Zfp54, Zfp551, Zfp563, Zfp568, Zfp58, Zfp593, Zfp60, Zfp605, Zfp607a, Zfp607b, Zfp619, Zfp64, Zfp658,
Zfp668, Zfp704, Zfp710, Zfp712, Zfp747l1, Zfp748, Zfp764l1, Zfp770, Zfp78, Zfp784, Zfp809, Zfp82, Zfp820, Zfp85, Zfp866, Zfp868, Zfp870, Zfp871, Zfp873, Zfp874a, Zfp882, Zfp90, Zfp930, Zfp938, Zfp946,
Zfp951, Zfp952, Zfp953, Zfp958, Zfp963, Zfp964, Zfp983, Zfpl1, Zfyve1, Zfyve16, Zfyve19, Zhx1, Zkscan3, Zkscan5, Zkscan6, Zmym4, Zmynd12, Znrf1, Zranb2, Zscan26, Zswim9, Zup1, Zwilch
